NPAS1 (neuronal PAS domain protein 1)
Homo sapiens, DoRothEA, low-confidence levels D and E

Confidence scale: A (highest, curated) to E (lowest, predicted from motifs or co-expression)

Confidence E, positive mode of regulation (194):
FBXO2, SYTL1, KLK11, PIP5KL1, RECQL5, TMEM219, PAFAH1B3, LPCAT4, HOOK2, RPS6KA1, PANX2, IL17RE, B3GALT4, SPIB, FAM110A, C19orf33, ABHD12B, HSBP1L1, SNRNP25, NOXA1, PPP1R13L, FBXL16, LRRC56, ALS2CL, ARHGEF5,
EPHX3, RNF208, RECQL4, IER5L, RDH13, CLIC4, TMEM134, PDLIM2, SH3GL1, EPS8L1, RABEP2, PRXL2B, BAIAP2L2, STARD10, SBF1, SEMA4G, TRAF4, SLC16A11, ELMO3, ARHGEF16, CC2D1A, MAPK15, IL20RA, TTC9, VILL,
MIEF2, SERINC2, CUX2, ZNRF1, CCDC120, BRSK1, TOP6BL, AHRR, ANXA8, KLK5, ANO8, GRB7, RAD9A, PRRT3, RASSF7, CCDC85B, FCHSD1, EML2, FOXO6, RAB26, INAVA, MZT2A, BICDL2, IGSF9, SEZ6L2,
PHLDB3, HSD11B1L, TTC22, STAP2, ALOXE3, P4HTM, CLTB, WNT7B, YDJC, PTK7, RAB11FIP4, MRC2, PLXNA3, USP43, COL9A2, MST1R, RAB17, FAM167A, FANK1, BSPRY, CGN, ANO9, AP1G2, MYCL, CASKIN1,
ZNF821, ESPN, SLC22A17, MARCHF4, DBNDD1, PRKCZ, CLIC3, TREX2, RTN4R, TMEM63B, PRR15, ZNF296, CXADR, TMEM54, DMKN, GAK, KRT18, MOSPD3, KIFC2, ARHGEF4, PCSK9, TINCR, MISP3, IP6K2, MYL6B,
SSR4, TMEM132E, BICDL1, RASAL1, BGN, DGKA, PLEKHJ1, RIPK4, ETV7, BNIPL, NTF4, FGF22, CYP3A5, LMNTD2, NGEF, BRAT1, NHSL3, MAGIX, CLMB, ROGDI, EVA1B, CNNM4, NR2F6, ABHD17A, CST6,
SH3GLB2, ZFPM1, AGRN, ARRDC1, PLLP, DOK4, KLC3, TGFB1, IL22RA1, TSTD1, FNDC10, PAK4, DEGS2, ERBB2, ACSF2, EPS8L2, UNC5B, PAQR7, CAMSAP3, PSORS1C1, SLC16A5, LMTK3, TMEM98, PRSS12, GJB3,
YPEL3, MDFI, ERICH5, AQP1, CYSRT1, DUSP15, BCL7C, BARX2, PWWP2B, SPTBN2, DGKZ, SORD, TBC1D22A, FCHO1, PRDX5, MNMIP1, DTNB, SMPD3, PLEKHA7
